Set: positive regulation of cellular metabolic process
Species: Homo sapiens
Database: Harmonizome dataset GO Biological Process Annotations 2015
Description: Any process that activates or increases the frequency, rate or extent of the chemical reactions and pathways by which individual cells transform chemical substances. (Gene Ontology, GO_0031325)
Link: http://amigo.geneontology.org/amigo/term/GO:0031325
Set type: biological process

Genes (2509):
DYNAP, CD4, ARRB1, SYNJ2BP, HMOX1, CD27, PPP3CA, NRF1, SERTAD3, SSBP3, RAB1B, TCF12, PSMD1, SRY, MAP3K1, BMPR1A, EPC1, MAP2K4, PRKD2, KDELR3, PDGFB, PLA2G5, NRDC, NUP62, SASH1,
CRKL, NSMF, CELA1, REST, JUN, DDX17, FN1, EGR1, ZBED3, DDX41, PPP4R3A, IL1A, HYAL2, CACYBP, YEATS4, CEBPG, MUL1, PER1, ELK1, TOP2A, ZNF205, PIWIL2, RET, IL1B, GDF3,
OGA, NKD2, SLC51B, PSMA8, MRTFB, PITX3, CHURC1, HSF1, SIX1, ABRAXAS1, PIAS1, BCAP31, BLOC1S2, ETV5, ANKRD49, PRDM16, SBK2, ACSL6, GLP1R, SERP1, PRKD1, CASP8, EP300, NKX2-3, RPTOR,
KAT6B, TRAF6, GSK3A, GABPA, RCHY1, RXRG, BMP4, COL4A3, CCN2, CRADD, DLL1, NEUROG2, BSX, CCL19, NOG, SP100, KDM8, KLF2, CD40, RELB, CD86, NOS1AP, ZNF326, RAMP2, RNF14,
LPIN1, RARA, HMGN5, KISS1R, RHOG, PSMC5, TERT, RAF1, CIRBP, FEZF1, SRF, COA3, UTP15, SH3D19, MAP2K2, FGF13, STAT5A, ZP3, CLCF1, CALCRL, RBMXL1, ICE1, BNIP3, AVPR2, TFE3,
ACVR1, AVPR1A, FGFR2, IFNL1, IFNA8, CAB39, VGLL2, AKT1, GAPDHS, DAZL, NPTN, PIK3CA, TGFBR2, CARF, RPS6KA3, PRPF6, ELAVL1, FURIN, TP53INP2, FGB, MAP3K19, ATF2, ASXL2, TEK, PPARGC1B,
NDUFA13, FADD, MED21, E2F1, GPR37, GTPBP1, PPP1R16B, MEIS3, HMGN1, HFE, EBF1, SOX11, ZNF384, EIF5A2, STIL, SERPINB3, HINFP, GTF2F2, MYF6, PTK2B, PRKAA2, GUCA2A, NSD1, CDK9, SOX17,
LIN28A, HBB, POLR2E, AREG, AURKA, DYRK1B, IRF7, SOCS5, PSMB7, PDIA5, RFXAP, DRD3, TRIM13, POR, ZFP36, EN1, CCDC88A, SORBS1, CSRNP1, NAA15, TLX1, SKP1, EGR2, LAT, PPM1A,
DSTYK, PKD2, TSPYL2, RNF139, SLC39A5, SOX18, IFNA2, GDF2, HOXA10, LYL1, ARID1A, PXN, EEF1A2, UBE2D1, ACE2, PRLR, RAB27A, IL20, HMBOX1, UBE2S, MAP2K7, CGA, ADM, DBF4B, LHX2,
BDNF, PRKAR1A, CDH1, TNKS2, HSPE1, GFPT1, NFATC2, FOXP3, SREBF1, EIF4A3, MC4R, ARFGEF1, GTF2A2, CD44, DAZ1, CDC26, CBFA2T2, RFXANK, PITX2, CSRNP2, CREB3, GUCA2B, PRICKLE1, RAP1B, RPS6KA5,
IFI27, SOX6, VLDLR, CRHR1, TNFSF11, CRK, WT1, POLR2B, PGR, SF3B4, BCL2, PAXBP1, OSM, PYGO1, MAP3K13, CD81, GPBP1L1, BID, IL11, SEMA4C, TLR4, PTHLH, FOXK2, KIF14, SMAD3,
AHR, RAPGEF3, ESPL1, LPIN3, AICDA, FOXK1, MED14, ELOB, ADRA2C, VAPB, NFIB, PRKDC, SLC27A1, DRD1, CUL1, CDK5RAP2, IL5, ACSL3, TAF15, PIK3R1, HRH3, UCN, AGXT2, EDN3, SMARCD1,
SORBS3, P2RX1, COL1A1, P2RY11, BMP8B, MAP3K10, SBNO2, PFN1, CTR9, GUCA1C, PSMD8, FOSL1, DNA2, DYRK2, HNF4A, ACVRL1, AKTIP, HSP90AA1, NOX4, BMP2, DTHD1, PELP1, PDGFA, GAS6, GBA1,
PLAC8, CIMAP3, TBX3, GLIPR2, EAF2, SEMA7A, PITX1, OPRD1, NGF, TCF21, BRCA1, TRIP4, AHI1, STAT1, PSMB10, CD74, OGT, CXXC1, HDAC2, LILRB1, JUP, GRIP1, TRIM67, ARMCX3, PSMB8,
CCNT1, SFRP2, DHX33, SUPV3L1, ITGA2, ADCY5, KDM3A, PNPT1, PRKCD, EYA1, POU2F1, AKAP6, OTX2, FKBP1A, ACLY, ETS1, INSL3, NEUROG1, LCK, MAPKAPK3, UACA, ING5, RAMP3, CTBP1, MYCN,
TAF9, RAB1A, MAP3K5, SRPRA, APOBEC1, LATS1, FLT3, SH3BP4, NSMCE3, RPS6KB1, HEXB, SYK, PDX1, ABCA1, PARP1, USF2, PRR16, EIF2S1, ADORA3, ATG4B, ELF1, TOPORS, ERBB2, SUMO1, TXN,
JDP2, NFKB1, PDE6H, SP1, NRK, PAX7, RXRA, SOX7, PSMD2, MITF, ADORA2B, BCL6, BBS7, ATXN7, SETX, CTBP2, HOXD10, AFF1, NEK10, TGFB1, ZEB2, PSMD7, HOXA13, H1-5, NRG1,
EGLN3, CDC20, IL18, TYRP1, SOX12, TFAM, DAXX, LMO2, ACACA, ITGB3, PAK1, CAMK4, PKNOX1, SS18, PARP3, DRD5, WWOX, GRM4, CDK10, HOXB9, IRF6, RWDD3, GALR2, RORC, KLF15,
CCL5, ADRB1, FASLG, GPR55, THRAP3, PSMA4, NFKB2, EED, NFIC, CHP2, SEC14L2, MAP4K2, CASP2, ANXA2, PPP4R3B, COMMD1, MCF2L, PARM1, SOX10, AKT2, CSNK1D, MAPK11, H2AZ1, PLAGL2, KMT2A,
NR4A2, ZC3H8, NOTCH4, MST1R, FGF10, EGFR, MEF2D, FLT1, DISC1, CARD10, SMURF1, FZD10, SRC, FOXF2, GIPR, PLA2G2A, ZNF622, UBC, IGF1, MAPRE3, RPS6KA4, FOXJ1, CEBPD, ZFP90, NKX6-1,
RTRAF, DAB1, MYF5, MT3, CCNQ, TTK, FIS1, HPRT1, HEY1, NAT14, PAIP1, GH1, HPX, SMARCA2, ASPH, PDPK1, CDK1, TGFB2, ATG7, SIX6, MAMSTR, DSCAM, TLR1, MORF4L2, ATG14,
YIF1A, SOX5, RASL11A, WNT10B, NCBP2, EFNA5, FOXD1, TESC, RBM22, PTPN2, GADD45A, DBNL, ZNF148, NPM1, CEP290, POU3F1, NTRK3, CASP7, HAND1, ARID3A, RAP2C, NEURL1, ASH1L, PXYLP1, RICTOR,
ERP29, APBB1, NAA16, CBFA2T3, EZH2, MTNR1A, FZD1, ESRRB, BARHL2, UBB, BAX, NFATC3, HOXA1, TADA3, EFNA1, HDAC1, TNRC6B, RAN, NUCLEOLIN, RUNX1, STAT6, TCEA2, HMX2, PAOX, SHC2,
HTRA2, CHEK2, IMP3, NPAS4, CAMP, PHF19, ARHGAP8, ZNF292, ONECUT3, IL2, TFDP1, ABHD14B, ADCYAP1R1, CAMTA2, DBP, DNAJC27, APOC1, VRK3, ANAPC11, TAB3, EHD4, HSPBP1, TINF2, OSR2, E2F3,
FZD4, GUF1, IFNA7, GALR3, NSMCE2, TCEA1, FGF21, CASP8AP2, GPER1, LRRK2, MDK, NFKBIA, GLI3, JUND, PBX4, ITGB1BP1, FGF20, BCAS3, PLCB1, FOXA1, CYCS, ARAF, SMARCC2, TRIB3, ATAD2,
TBR1, SKI, PTGS2, AHRR, SFRP1, WNT3A, CD3D, TBX1, AKIRIN2, NCOA2, INS, HRH4, CLOCK, POU3F3, HACD3, KMT2E, SPRY2, TCF4, MAP4K1, HELT, IGFBP1, NCK1, DOCK7, PRKACG, GNL3,
BANK1, GSAP, NANOG, THBS4, BIRC7, NEK5, SOX15, GATA1, PAXIP1, KLF13, ALS2, CCND2, RPS27A, IFNA5, BTG2, HDGF, IL9, FOXN4, EMP2, APP, ZNF281, MED1, CD276, ELF2, TFB2M,
TOM1L1, AGPAT1, EAPP, GRM1, DDN, PIAS2, BHLHA15, TNK2, NUFIP1, TP53INP1, CEBPZ, ANG, NELFE, CAP2, GPD1, PHF2, GRIN1, TNFSF13, RNF10, MIF, GUCA1A, PDGFC, VEGFC, MYB, CAV3,
BAG4, HDAC4, DMRTC2, CEBPB, GRHL3, PRDM9, CDK7, RNF20, RPRD1B, ANAPC7, CAMK2D, CKAP2, DUSP12, CXCR4, TNF, SCX, PSMA7, KIT, XDH, AIMP2, SCYL2, UHMK1, SUPT16H, NKX2-8, MLLT11,
DIXDC1, DUSP19, ACER2, MRE11, PICK1, PROK1, FNIP2, PSMA2, FHL5, MTF2, TMEM59, CAV1, CD63, CSRP3, POU1F1, GSX1, BCL9L, BMPR2, GDF11, SIX3, MZF1, MUSK, SAMD4A, FBXO22, HDAC6,
PTPN1, ZXDC, ADRA2B, KDR, CDK4, IFNA16, IRF8, BOK, NR5A1, CLPX, ARRDC4, GADD45G, IQGAP1, KDM7A, GLMN, IGF1R, STOML2, AVP, KLF12, GPR183, NR6A1, PDE5A, LTBR, DCN, PPARGC1A,
TAOK3, ZMIZ2, IFT74, NEUROD1, THBS1, ZXDA, PFN2, PRELID1, SPAG9, TLR8, YBX1, ADCY8, CCNK, ANGPT1, LUM, RB1, MLX, POLR2L, NRL, C1QTNF2, GDF6, TOB1, DCC, IFNA6, TAF8,
RASGRP1, PSMA1, ADCY7, PRKAR2B, CCDC22, ASS1, JADE1, NR2E3, CDH3, FNTA, TAF2, PAX1, CSF1, FAS, TICAM1, ITSN1, FBXL5, ROR2, PRKACB, PLA2G1B, LBP, SMARCA4, JAK3, NKX2-2, TBC1D10A,
FUBP1, ECE1, RFX6, TFAP2B, ZNF746, NTRK1, PSMB6, RNF180, NR1H4, ARID1B, MED30, WIPI1, MAP3K2, POLR2A, ANAPC2, MC3R, APOC2, CSF3, SNCA, PICALM, MAP4K5, FKBP14, RELN, DAB2IP, NOS1,
BCL9, SNX33, RCVRN, GPRC5B, FOXM1, TNFRSF13C, SPRTN, MRAP2, ZFP64, FOXO4, WNT16, ACVR1C, NANOS2, RUVBL2, CNEP1R1, NANOS1, U2AF2, CEMIP, SHC1, SMAD1, SMAD7, MICAL2, SMARCD3, P2RY1, NPPC,
MAFB, HMGCR, RARRES2, EPCAM, IL6, GCK, RAP2B, CRTC1, PTK2, NRIP1, GDF5, NODAL, HOXA7, RREB1, FGF18, H2AX, SMAD5, ATAD1, LYN, RAX, MAGI3, LHCGR, PLCG1, TNFRSF1B, SUB1,
PLPP3, PROK2, POLR2F, RHOQ, ASNS, PRR5, BRMS1, CITED4, PSMD14, C5, LRP5, MEFV, TNNI2, EGF, LRP6, TFAP2D, DUOXA1, RASSF5, AIM2, C1QBP, PPP2R3C, VANGL2, BAZ1B, PFKFB1, KHDRBS1,
NFATC2IP, TNFRSF10B, MSGN1, CNOT7, TPD52L1, HRH1, CRLF1, GHRH, CDKN1C, CENPK, KLF6, S100A9, DLGAP5, NR5A2, TNFRSF1A, STUB1, BMAL1, PDCD6, HTR2A, CDC23, SLC9A1, CDKN1B, HMGA2, HERPUD1, PSRC1,
MC5R, NDFIP1, VAV3, POU4F2, RIPK2, TGFBR1, ZNF287, SALL1, KIDINS220, LAMTOR1, SPIDR, MAML2, TBC1D7, NR4A3, CDKN1A, GHR, ERCC6, WNT2, JTB, NFATC1, RAI1, STING1, SYVN1, PASK, CDC42,
IL13, ATF1, ATP6V0D1, DAZAP1, IL17F, PPARD, ELF4, MED13, CDC16, IL12A, PAX9, YBX3, SRPRB, IRS1, KCTD20, INHBC, SOX4, INHBB, TNFAIP3, DVL2, ABCD2, GAREM1, BAMBI, VAV2, PAX8,
IL33, APOE, ATG10, MGMT, NAMPT, EIF2A, GUCA1B, ADIRF, AZU1, ACOD1, UIMC1, ANKRD1, FHL2, SPAG8, ZNF496, CITED2, DUSP22, FGR, ELOC, SNAI1, MAP3K14, ACADVL, RIPK3, DNAJC3, GSTP1,
ATF3, NUDT16, OSR1, ARL2BP, JAK2, CDH13, SCARB1, PSME3, ANKLE2, MDFI, IKBKB, TNIK, CTSC, PSMD13, SNRNP70, MED17, NPAS3, TBP, TBX20, GOSR2, NRP1, MMS19, KSR1, FOXA3, NSUN4,
MESP2, PSME4, MAP3K6, ZNF750, PLA2G10, NCOA4, USP16, PSMD10, HMGB1, MAPK15, BMP5, RGCC, CAND1, EPO, EPM2AIP1, PPP2R5A, GPBP1, OTX1, MEIS1, CDH2, FNIP1, NPR1, FSHR, IFI16, NFE2L1,
ANXA1, LHX5, CDC73, KCNE2, PLAG1, EPHA4, PABPC1, MAP3K21, RFC1, COA8, BTBD10, ONECUT2, RNF6, TAF4, ACSL1, NOTCH1, NSD2, SMPD1, PSMC1, RFX3, POLR2G, PCOLCE, PYM1, NFYB, POLR2K,
IGF2, KLF4, GATA3, ASCL1, CREB5, FEZF2, EIF5A, HHEX, EN2, MAPK1, LEO1, CARD14, RUNX2, SOHLH1, CD80, IRF5, IST1, HIPK2, CSF2, CTNNB1, ACD, RBPJ, INHBE, GHRHR, FZR1,
NR1I3, DVL3, ICAM1, ALX1, PSME1, RBMS3, DNMT1, TRIM5, NFIA, FGF1, RIPK1, CUX1, SPEN, TP73, CHRNA3, RSPO1, ABLIM1, WIZ, PRKAG2, LHX1, CHP1, FOXC1, GCNT2, CCL2, GATA6,
RIGI, MAPK12, FOXD3, TWIST1, ILF2, NR1D1, CSRNP3, MAP3K8, DRD2, MYBL1, MKX, CCN1, MAPKAPK2, MECP2, TLR2, ADRA2A, BAD, HSF2, NDFIP2, PRG3, NCOA6, RNF40, BABAM2, DNM2, GPR37L1,
SMYD3, UBE2V2, LEP, SSR1, CXCL11, PIAS3, ELL, LARP4B, CREBL2, RXRB, IKZF4, AURKAIP1, FOXO1, BMP10, SDCBP, CUL7, GABPB1, ETV4, UTF1, MESP1, BCL2L10, ATP5IF1, COMT, NEK4, GATA5,
UNC119, CCND3, ABL2, CSK, WNT7A, MAP2K1, HEY2, APLF, MTF1, EIF2AK2, LMO4, CD38, FPR1, NR1I2, ATF7IP, PELI1, RARG, DDX5, SIX4, IL24, GHSR, ATXN7L3, PAX2, SHH, FLCN,
PPP1R3G, RAP2A, HDAC5, PAK2, ROMO1, NLRC4, ZFP36L2, CNTF, FGFR3, S100A7, SIRT7, TP53, GTF2H1, BMP3, NEUROD2, HOXC13, MAPK9, TRIM24, PSMD4, PSME2, PERP, HTR4, MYSM1, TATDN2, HNRNPK,
SIRT1, ANKAR, ERCC2, MTA1, ZNF639, CAVIN3, HOXB4, WNT1, ADD1, CD24, BOLL, E2F8, TERF2, CRIPTO, MAPKAPK5, PLK1, ZKSCAN3, CREB3L3, YWHAB, TENM1, MAFA, MTDH, CAP1, DDX39B, VAMP3,
ATXN1, PRKAR1B, MAP3K20, AGO2, NHLH1, ANAPC4, NCBP1, PTH1R, CRTC3, MAPK14, SPI1, GHRL, NEK1, CCL20, FGF2, CCL21, NFE2, E2F5, DNMT3B, RARB, TBX6, CHI3L1, MAP2K6, ACR, PARP16,
UBE3A, MPV17L2, GPR161, AJUBA, SVIP, CLU, WNK3, GPLD1, CAVIN4, SUPT3H, TBL1XR1, BPTF, AKAP5, ZPR1, IL17A, PRKCE, KAT2B, RSF1, TNRC6C, RACK1, PADI2, ABLIM2, FABP3, NLRP1, DYRK1A,
UBE2E1, RRN3, HOXD13, NBN, UPF3B, NELFB, CTF1, NPM2, TIMP2, ZFPM1, MAF, CUL3, SNW1, CALCA, NIBAN1, CXCL8, IL1RN, PAWR, CDK8, MYDGF, DEAF1, GNG3, SETSIP, CREM, TAF1,
RNASEL, COPS8, LRRTM3, ZFAT, PSMB9, APOA1, ING1, PDCD2, ESRRA, FASN, GAL, PHOX2A, CASP9, MIXL1, CEBPA, CREB3L2, HNRNPD, WDFY3, WBP2, PML, PCOLCE2, TAAR2, RTF1, PIK3CB, CALCOCO1,
CHRM5, CCNH, HNRNPAB, RFX4, TGFB1I1, MRAP, PUS1, CHD6, ELANE, FRS2, SPHK1, ADCY9, POLR2H, BARHL1, SRCIN1, HTR2C, CAPN3, TAAR6, BRCA2, CARD9, IFNB1, GDF10, HOXB5, HES1, OSTN,
NFIX, MYBL2, KAT2A, EIF2AK3, PSMC3, PID1, ZBTB16, ABL1, IFT57, DIRAS2, LEF1, LDB1, ZIC1, VCP, FGFR1, POU4F1, SIN3A, NELFA, CARD8, NPAT, TRAF2, TPP1, CAMK1, SYMPK, NOD2,
MAP3K11, ECT2, BCL11B, RAC1, MAVS, SALL4, KAT8, GLMP, CHRM4, FLT3LG, PRKAG1, GPR21, MADD, POLR2C, ATF5, GRM5, BCL2L11, RBM20, CCR2, FZD5, ZNF16, USF1, BCAR3, NENF, AXIN1,
SMAD2, CREB3L4, VEGFA, XRCC6, RBPMS, P2RX4, NOBOX, CHRM3, HMGB2, HEYL, TBX21, MAS1, TBX19, EREG, IFNA21, ANKRD6, GSK3B, MED12, DNAJB11, S1PR2, TSPYL5, TET2, CELF3, LCP2, BECN1,
TBXT, NOS3, TRIM28, FOXH1, HSP90AB1, RNF4, PHOX2B, YWHAH, ELOA, DDX3X, ADRA1A, GREM1, FUBP3, MALT1, MYRF, WDR5, RLN2, PHIP, TRIB1, TAAR8, CTDP1, IHH, AMBRA1, IKBKG, SIRT2,
HAX1, DICER1, LAMTOR2, PAX5, PRKCG, MAD2L2, IL10, KDM5A, THRA, KRAS, MTA2, C5AR1, NHLRC1, ABRA, GABPB2, ESRRG, RPS6KA1, NR1H3, EBF3, NCOA3, DDR2, NR1H2, CDC27, SERTAD2, NLRC5,
KLHDC3, MDFIC, APEX1, HAS3, SERPINE1, PIM2, GTF2H4, HOXD9, ARID3B, MLYCD, IL23A, NIF3L1, TNFSF10, DLG1, UVRAG, SCAP, ZP4, SNX9, CDX4, HIVEP3, MEN1, HOXC11, ICE2, MYOD1, TFAP2E,
CDX2, TPR, CNBP, MRPL12, DUSP26, MEOX2, BTRC, SAFB, MYOG, SMAD9, NTF3, NUB1, SOD2, S100A8, ELAPOR1, PPP1R7, MYC, HOXA5, MED24, RB1CC1, LPIN2, STAT3, HRAS, PPP2CA, AKAP9,
NHLH2, FOXF1, STAT4, KITLG, UPF3A, MECOM, MYOCD, TET1, PKN1, CRX, CPEB3, ESR1, IL6R, CENPE, TPX2, CNPY2, IFNG, AGTR1, CAPRIN2, APOA5, VTN, AVPI1, CDK2, ADAM8, PCBD1,
MAP3K9, ADCY1, FOXA2, NDP, SATB2, TAB1, ILF3, RBM15, GPR3, ELF3, PSMB1, DDRGK1, ADAM17, NRAS, ADCY6, POLDIP3, FBH1, CXCL10, SCIMP, TRIAP1, CDKN2B, PRKAA1, FGF7, MAPK10, ACVR2B,
TNKS, BAK1, PDE6G, PTX3, HNF1A, TNFSF8, PTF1A, PTPN11, HNRNPLL, F2R, PILRB, STK3, CDON, NKX3-1, RYK, HGF, MAP3K4, CDC7, IFNK, PSMB3, LRP8, DAB2, P2RX7, PHKG2, INO80,
NF1, SELE, CREBBP, LTB, PHF5A, BEX3, DAP, ARRDC3, TGFB3, SENP1, FGF23, MAPK8IP3, BACH1, PROX1, SART3, CIDEB, MMD, INSIG2, GCM1, GATA4, HDGFL1, EHF, PSMC6, MYO6, YAF2,
THOC1, PLA2G6, MOSPD1, STK16, HES3, MED10, PSMD9, SREBF2, PIK3R5, MNAT1, TCF3, USP5, MAGEC2, HOXA2, RAD51, TBC1D5, CREB3L1, ROBO1, IQGAP3, GUCY1A1, GADD45B, MCIDAS, TEF, PBX1, STRADA,
NR2F2, CD3E, GCG, SEPTIN4, NCOA1, CLIP3, FBXO5, XBP1, CNOT1, IL25, TNFRSF11A, ARHGEF2, LEFTY2, IL34, POLR2J, PIK3CG, LDB2, PHB1, IL6ST, ADRB3, TRAF4, ADCY2, ZNF268, ETV2, ONECUT1,
KEAP1, FAM162A, TAF7, IL4, FABP1, TBK1, RNF111, IFNA10, PLEKHF1, LPAR1, NFATC4, FGF19, RBL1, PRKAR2A, CRTC2, ALOX12, ATP6AP1, PCSK9, CCNE1, ACACB, POU4F3, BARX2, WWC1, ASXL1, LMNA,
HOXB1, CDC14B, PTPA, CDK2AP1, CIITA, PDIA6, EIF5AL1, ITGB1, CD36, PMAIP1, PLSCR1, MAP2K3, DVL1, FANCI, HNF1B, UBTF, IGFBP4, PRKN, SLC30A9, PF4, SHOX2, AIFM1, C1QTNF1, GAB1, RPS6KB2,
BMP8A, PKD1, ARAP1, MED12L, ETV6, CRLF3, HDAC3, CPT1A, RAMP1, FOXL2, MUC1, CHEK1, CASP10, TBX5, TTC5, MDM2, DUSP15, IFNA17, ZSCAN21, PIN1, POMC, TAB2, LPAR2, MLST8, SOX8,
MED6, SUMO3, KDM1A, GPR52, PSMC4, AR, SPDYA, ALYREF, MSTN, BRD4, TNFRSF8, CCNC, CDC25B, ID4, CR1, MBTPS1, PSMD5, AADAC, ERBB3, SMAD4, ITGA5, BCLAF1, UBA52, AGO1, CYSLTR2,
FZD7, ING2, POU5F1, OPRM1, PIK3R2, CXCL9, NLRP3, SOX2, INPP5K, ELK3, PELI2, NIPBL, LPAR3, GRHL1, SPDEF, CCNB1, GLIS2, FBLN1, WAC, LRRN3, KLF7, C5AR2, EPGN, SERPINF2, JUNB,
MMP9, CARTPT, MED4, FZD8, SEMA4D, MAML1, DDAH1, ARF4, WNT11, CHRM2, POU3F2, FOXJ2, VSX2, FGF9, CFLAR, CCR7, IL12B, MLXIPL, RBMX, EYA3, IFNA14, SMARCC1, NCOR1, NKX2-5, CBFB,
TNFAIP1, PTEN, TFDP2, PSMB4, TRIB2, SP7, CTCFL, GNAL, MLLT10, F2, UQCC1, TAOK1, ENTPD5, RBM3, TMEM161A, PPARA, PDCD10, ZBTB38, HSPA2, ATOH1, GSN, KLF5, FEV, SLC11A1, BABAM1,
NFE2L2, ILK, CDX1, MBTPS2, EDNRB, TAF11, EDNRA, ARL6IP5, PAK3, WWTR1, FOXC2, SOD1, TEAD3, ARID4B, HSF4, SQSTM1, NAP1L2, SCRIB, DNAJC2, MAGI2, ATRX, ADIPOQ, TASP1, PLAGL1, ADCY4,
RNF8, CARD11, ASH2L, RAPGEF2, NOX1, IFNW1, STRA13, TSPO, MINK1, EPHA8, PSMD11, PAFAH1B2, IRF2, VIPR2, UBE2N, MTCH1, S100A12, TCF7L2, SMARCB1, NPAS2, ABCA7, USP22, ZIC2, PCBD2, ALK,
RORA, ULK1, PPP2R5B, IGFBP3, STK4, EOMES, HSPB1, STK11, NCOA7, CDK5RAP3, DIABLO, RLF, HPN, SAA1, EPAS1, CLN6, E2F7, GDNF, KLF1, PYCARD, IRAK1, CITED1, NUPR1, BRDT, INHBA,
RNF187, CCK, GLIS3, RNF168, BMPER, MAP3K12, EDN1, KAT5, SOX9, BRAF, CHD1, SUPT5H, IKZF1, PPP1R12A, CAND2, MAPK7, SUPT4H1, SPIC, CSF1R, CYP17A1, FOS, RALB, RNF41, ASF1A, STN1,
ARID5A, ITGA6, ADRB2, E2F4, SOST, ARID4A, ARPP19, FGA, UHRF1, ABLIM3, HELZ2, PPP3R1, PSMB5, TLR7, PPM1F, TRIM16, USP21, CHD8, NFAT5, KMT2B, PDGFRA, DLX2, GNAI2, TFAP2A, LACRT,
ATF4, ETV1, ADCY3, F2RL1, LTF, RPS27L, PIK3R6, LDLR, POPDC1, KDM6B, TOX3, GRK1, NLRP2, RAB12, ATP2B4, GUCY1A2, TAAR1, SUMO2, TREM2, ZFPM2, NPNT, RELA, KL, IL23R, GTF2F1,
BIRC3, PSMB11, NR2E1, IL3, TLR3, PRKCA, PBX2, VHL, TOLLIP, TIRAP, CLSPN, SKIC8, ENY2, GPR65, AGT, PAX3, HJV, ELF5, LHX3, POU2F3, NR4A1, TFAP2C, OSBPL7, TBL1X, TAOK2,
GATA2, GRHL2, POLR2D, ACVR2A, THRB, ITGA8, KMT2D, IRAK2, ETS2, TNIP1, TFEB, WFS1, FLI1, TCF7L1, CDK5R1, HYOU1, CDCA2, MRTFA, HEATR1, TNFSF15, MAPK3, TRA2B, TLR6, CRP, BMP6,
TNFRSF10A, PFKFB2, NR3C1, ALX4, ATAD2B, AKNA, DLX3, CYTL1, MC2R, MOB1B, EBI3, ZIC3, SMC5, ZNF423, SKAP1, OBI1, MID1IP1, FBXW7, NOD1, ATF6, IRF4, PROM2, GCKR, VDR, AKAP12,
SUPT6H, ID2, PRPF19, TLN1, CASK, LEFTY1, NR2C2, PSMD6, TNFSF4, TRADD, SCOC, MID1, AAMDC, PLK2, DMRT1, ITLN1, PSMA3, FIZ1, SOCS4, PRKCZ, IFNE, TRIM32, BRD7, PIAS4, SDC4,
MAPK8IP2, TLR5, DHX36, POU2F2, DLX5, ITGA1, FOXE1, HCFC1, JARID2, IGBP1, ARNT, HSP90B1, TLR9, CHRM1, CSNK2B, RPS4X, PSMA6, PPRC1, FOXI1, ZEB1, LGR4, ARNT2, LBH, CDK5R2, MEOX1,
LIF, AFAP1L2, ANP32B, SP3, PNPLA2, RXFP2, MEF2A, MAP3K15, FLT4, STRADB, SIX2, PPP3CB, EIF2B5, CCNY, PIDD1, NFYC, HSPA5, FGF4, ANAPC5, ZNF462, ADAM9, MSX1, AGTR2, PHF1, KLB,
CCR1, PACSIN3, TARDBP, HES5, DDX11, EBF2, ZBTB17, SFRP4, FSHB, CASP3, CACUL1, NEUROD6, INSR, KAT6A, DIRAS1, BCL3, TNIP2, RAD50, PSMF1, VIP, TNFRSF14, SLC40A1, CALCR, AIF1, SOAT1,
PROP1, EDEM1, ALOX15, PTGES2, APOA2, UBE2C, CNOT8, SMO, EXTL3, IL15, HSPA8, TP63, MAP3K3, PSMD12, FBXW11, MUC20, PLCE1, EDA2R, NR1D2, ANGPT4, IL27, CASP1, AXIN2, SETD3, DCAF6,
WNT4, MEF2C, ATF6B, GDF1, S1PR1, PLAUR, MAP2K5, BCL10, PAF1, ZNF398, AKR1C3, EDF1, ADCYAP1, CCND1, GTF2H3, ENG, ARRB2, CASP14, ITGB2, SSRP1, DDIT3, CTSH, AIRE, GRB10, LMO1,
MMD2, CTC1, MC1R, HIF1A, AGRN, NOS2, MAGED1, ADRM1, CCNT2, TRERF1, PKLR, ATMIN, FOXO3, SNAI2, CD300A, DRD4, FCER1A, TET3, TSC2, ACKR3, NSF, F3, STAT5B, STK25, BMP15,
NEUROG3, IL21, RUNDC3A, PRR5L, TAAR5, UBE2L3, PLK3, WNT6, LMX1B, SMARCAD1, ADORA2A, ZC3HAV1, REL, WNT7B, PSMC2, BRCC3, CHURC1-FNTB, NFYA, WNT5A, HSPD1, CYFIP2, SETMAR, CAMKK2, TAF1L, MAZ,
ACVR1B, OVOL2, EVX1, PCNA, ARHGEF11, GCLC, PLIN5, THPO, PREB, PPP1R15A, RGMB, COPS5, ADORA1, GLIS1, DLC1, NKX2-1, NRG3, JAG1, BIRC2, ERN1, ALOX12B, ZFP91, ACE, TRAF7, BRPF1,
KRT17, MARK2, ERCC3, ANAPC1, WRAP53, PSMD3, CD28, DAPK1, TSHR, SERTAD1, LARP1, EXOSC3, FNDC1, HOXA11, PSMB2, KNDC1, PTGIR, RAPGEF1, IRS2, HOXD8, IL31RA, LMNTD2, FZD2, UNC5CL, TP53BP1,
GDF9, CRH, HNF4G, FGG, PRMT2, PDCD5, CAV2, ARFGAP1, CSPG4, GLI1, ABI1, MOB2, SENP2, MTOR, TXK, TEAD2, HRH2, GDF7, XIAP, C3, BCL2L12, GALR1, ISL1, MAML3, FGFR4,
NELFCD, PSMA5, PARK7, THOC5, PPARG, UQCC2, INSIG1, SS18L1, CTCF, CIB1, NR2F1, AATF, ERBB4, PSEN1, PLEK, MAOB, PRKACA, PTPRC, CEBPE, ZNF711, GDF15, ZFAND2A, EEF2, APAF1, TFAP4,
PCID2, HAND2, FSTL3, ZC3H12A, CELF4, GRB2, BMP7, CREB1, POLR2I, IL26, DOK7, RBPJL, FHOD1, PRKCQ, IRF2BPL, BEX1, TGFA, POT1, PTH, MOS, CCNA2, ZNF516, GLI2, BMAL2, PAX6,
NOL11, IRF1, MET, DNAJB9, UBE2B, TFF2, SSTR4, NDRG4, ANAPC10, NCK2, IFNA4, ZMIZ1, CTDNEP1, COP1, PATZ1, PHF8, CDK5, BLM, NCKAP1L, RPS9, FAM170A, ARID3C, HTR2B, ABHD5, CALR,
SMARCA1, DDAH2, MED25, KPNA6, BCL2L13, TAL1, YAP1, CCL3, PDGFRB, RAP1A, DCTN1, SEC31A, NANOS3, LRRK1, CCDC62, MMP14, KCTD13, INHA, IKZF2, RASD2, ELL3, ADRA1B, NTRK2, MED16, CTDSP2,
MEIS2, CHUK, NLRP12, PINK1, HIP1, MAP3K7, TERF2IP, HMGA1, FFAR4
